Organism: Homo sapiens
Source: Harmonizome dataset Reactome Pathways 2014
Set type: pathway

Genes (10):
- FIG4 (FIG4 phosphoinositide 5-phosphatase)
- MTM1 (myotubularin 1)
- MTMR2 (myotubularin related protein 2)
- MTMR4 (myotubularin related protein 4)
- MTMR7 (myotubularin related protein 7)
- PIK3C2A (phosphatidylinositol-4-phosphate 3-kinase catalytic subunit type 2 alpha)
- PIK3C3 (phosphatidylinositol 3-kinase catalytic subunit type 3)
- PIK3R4 (phosphoinositide-3-kinase regulatory subunit 4)
- PIKFYVE (phosphoinositide kinase, FYVE-type zinc finger containing)
- VAC14 (VAC14 component of PIKFYVE complex)

Gene list: Synthesis of PIPs at the late endosome membrane
Link: http://www.reactome.org/PathwayBrowser/#/R-HSA-1660517
